positive regulation of glial cell-derived neurotrophic factor production (GO:1900168)
Homo sapiens, miEAA, GO Annotations indirect mature

microRNAs (7):
hsa-miR-106b-5p, hsa-miR-1229-3p, hsa-miR-125a-5p, hsa-miR-127-5p, hsa-miR-24-3p, hsa-miR-377-3p, hsa-miR-9-5p
